Keratoconus
Homo sapiens, Harmonizome dataset DisGeNET Gene-Disease Associations

A corneal disease characterized by structural changes within the cornea causing it to thin and change, leading to a protruding conical shape. (Human Disease Ontology, DOID_10126)

Link: https://www.disgenet.org/browser/0/1/0/C1835677
Set type: disease
Association: gene-disease associations curated from genetic association studies
Measurement: genetic association by data aggregation from genome-wide association and other genetic association studies

Genes (269):
A2M, ABCA4, ABCA6, ACP2, ACTB, ADAMTS17, ADAMTS8, ADH1B, AGBL5, AHI1, AHR, AIPL1, AKT1, ALDH3A2, ANAPC1, ANTXR1, ANXA2, APEX1, AQP5, ARC, ARHGEF18, ARL2BP, ARL3, ARL6, ATF4,
ATM, B3GNT3, BAD, BANP, BBS2, BDNF, BEST1, CA4, CASP9, CAST, CAT, CCL24, CDHR1, CEP290, CERKL, CFAP418, CLC, CLRN1, CNGA1, CNGB1, CNTF, COL3A1, COL4A1, COL4A2, COL4A3,
COL4A4, COL5A1, COL6A1, COL8A1, COL8A2, CRB1, CREB1, CRX, CST4, CTSB, CTSG, CTSV, CYBB, DHDDS, DHX38, DOCK9, DSG3, ELAVL1, EMP3, ENO1, EYS, FAM161A, FAS, FASLG, FLG,
FNDC3B, FOXA1, FOXE3, FOXO1, FOXO6, FSCN2, GABPA, GAL, GALNT14, GALNT3, GCLC, GDF6, GGTLC1, GPX1, GSN, GUCA1B, GUCY2D, HGF, HGSNAT, HKDC1, HLA-A, HMOX1, HMOX2, HPSE, HRAS,
IDH3A, IDH3B, IFT140, IFT172, IFT88, IL17B, IL1A, IL1B, IL1RN, IL6, IMPDH1, IMPG2, IPO5, IQCB1, KCNJ13, KERA, KIAA1549, KIF26B, KIZ, KLF6, KLHL7, KRT12, KRT3, LCA5, LGALS1,
LGALS3, LIG3, LMX1B, LOC101928677, LOC102724197, LOX, LRAT, MAK, MAP3K19, MEFV, MERTK, MMP1, MMP2, MMP3, MMP9, MMRN1, MPDZ, MT-CO1, MT-ND1, NAXD, NEIL1, NEK2, NFE2L2, NGF, NGFR,
NMNAT1, NOTCH1, NOX4, NR2E3, NRL, NT5E, OFD1, PARP1, PCARE, PCYT1A, PDE6A, PDE6B, PDE6G, PDX1, PIEZO2, PIK3CA, PIK3CB, PIK3CD, PIK3CG, PIP, PLK3, PLLP, PLOD1, PLXNA2, POLG,
POMGNT1, POTEF, PPRC1, PRCD, PRDM5, PRL, PROB1, PROM1, PRPF3, PRPF31, PRPF4, PRPF6, PRPF8, PRPH2, PTK2B, PYCARD, RAB3GAP1, RAD51, RBP3, RD3, RDH12, REEP6, REST, RGR, RHO,
RLBP1, ROBO3, ROM1, RP1, RP2, RP9, RPE65, RPGR, RPGRIP1, RXRA, S100A2, S100A4, S100A6, SAG, SCAPER, SEMA4A, SERINC3, SFRP1, SFTPA1, SLC2A10, SLC4A11, SLC7A14, SLC7A2, SLPI, SMAD2,
SMAD7, SNRNP200, SOD1, SOD3, SP1, SPATA7, STATH, STK24, TF, TFAM, TGFB1, TGFB2, TGFBI, TIMP1, TIMP2, TIMP3, TLR2, TLR4, TNF, TNFRSF1A, TNFRSF1B, TOPORS, TSC1, TSC2, TTC8,
TUB, TUBA3D, TULP1, TWIST1, TYMS, UBXN4, UGCG, USH2A, USP45, VIM, VSX1, WNT10A, WNT3, WNT5A, XRCC1, ZEB1, ZNF408, ZNF469, ZNF513
